# transcription coactivator binding (GO:0001223)

Organism: Caenorhabditis elegans
Source: WormEnrichr library GO Molecular Function GeneRIF Predicted zscore
Set type: genes predicted for the term from their co-expression with genes already linked to it

Genes (200):
F52G3.1, F44F1.6, wnk-1, eya-1, pqn-80, F59C12.3, kal-1, C35E7.5, alg-2, spat-3, ncx-3, mig-13, fbxc-40, K10C3.4, pkn-1, EEED8.15, epg-7, pqn-15, unc-73, F53B3.5, ceh-86, elks-1, din-1, gei-4, hil-3,
ebax-1, sup-37, pqn-41, F13C5.2, pis-1, zfp-1, sdn-1, ddr-2, T26C12.3, nrde-3, zip-7, ZK1053.4, lgl-1, efn-4, cnt-2, xnp-1, hmg-11, igcm-3, C05D9.7, K02E7.7, nlr-1, hmr-1, F09C8.2, Y82E9BR.17, F46H5.4,
T09B4.5, epc-1, afd-1, spc-1, pha-4, alr-1, syd-2, dpy-27, atg-2, elt-1, chd-7, miz-1, sor-1, R04E5.8, tcl-2, cec-8, F31A3.5, F53H1.4, ptp-3, pqn-65, hcp-6, sup-26, F33H2.3, nova-1, atz-1,
spdl-1, C52B9.8, hst-3.2, tam-1, hmg-1.2, nurf-1, fbxc-51, adr-1, lin-12, lin-15B, sdc-1, daf-1, nsy-1, lin-66, mbk-1, cdh-4, dgn-1, C16H3.3, C05A9.2, C08F1.10, ags-3, ain-2, vab-15, T23C6.4, grdn-1,
sma-9, mab-20, egl-27, bath-9, cdc-25.2, dpy-21, cam-1, hrpr-1, F54D5.5, cbp-1, C07D10.5, lron-11, hmp-1, pbrm-1, set-16, cls-3, hmg-1.1, mec-8, sli-1, cfz-2, swsn-7, pxd-1, rho-1, madd-2, let-19,
dpy-22, irx-1, sax-3, sdc-3, swsn-3, scd-1, Y71A12B.18, chdp-1, C17E4.20, Y39G10AR.11, hpk-1, hil-2, cdc-14, tsp-21, unc-84, gei-8, arrd-4, lin-17, inx-3, lin-59, sto-1, ten-1, cyd-1, ceh-27, cec-1,
mig-38, his-24, skr-21, H28G03.2, ztf-11, inso-1, zag-1, smk-1, T22B7.4, ceh-20, cht-1, mep-1, R02D5.1, Y49A10A.2, dip-2, bet-1, bet-2, K09F5.6, aat-3, swsn-1, W03G11.4, mnp-1, myrf-2, sea-2, citk-1,
T24B8.3, sex-1, inx-2, lsy-12, chd-3, C06B8.7, daf-3, nono-1, crb-1, F33E2.5, R04E5.9, taf-3, let-418, let-526, mig-10, ced-11, swsn-4, baz-2, ldb-1, ztf-6, bed-2, fox-1, hlh-2, sop-2, coh-1
